# normal polyadenylated 5.8S rRNA level

Organism: Schizosaccharomyces pombe
Source: PomBase single-locus phenotype annotations

A cell phenotype observed in the vegetative growth phase of the life cycle in which the amount of polyadenylated 5.8S rRNA measured in a cell is normal (i.e. indistinguishable from wild type).

Genes whose perturbation gives this phenotype (1):
- dis3 (3'-5' exoribonuclease subunit Dis3): dis3-54 (amino_acid_mutation, Not assayed or wild type, gel electrophoresis) PMID:16478992

Identifier: FYPO:0004680
Synonyms: normal polyadenylated 5.8S rRNA level during vegetative growth; normal polyadenylated 5.8S rRNA transcript level
Parent terms: is a normal rRNA or precursor level
